microRNA set: GO0045665 negative regulation of neuron differentiation
Species: Homo sapiens
Database: miEAA, miRWalk GO mature

microRNAs (82):
hsa-let-7a-5p, hsa-let-7b-5p, hsa-miR-1-3p, hsa-miR-101-3p, hsa-miR-103a-3p, hsa-miR-10a-5p, hsa-miR-10b-5p, hsa-miR-122-5p, hsa-miR-124-3p, hsa-miR-125b-5p, hsa-miR-126-3p, hsa-miR-128-3p, hsa-miR-129-5p, hsa-miR-1301-3p, hsa-miR-132-3p, hsa-miR-138-5p, hsa-miR-140-5p, hsa-miR-141-3p, hsa-miR-144-3p, hsa-miR-145-5p, hsa-miR-148b-3p, hsa-miR-149-5p, hsa-miR-150-5p, hsa-miR-155-5p, hsa-miR-16-5p,
hsa-miR-17-5p, hsa-miR-181a-5p, hsa-miR-183-5p, hsa-miR-186-5p, hsa-miR-18a-3p, hsa-miR-192-5p, hsa-miR-193a-5p, hsa-miR-193b-3p, hsa-miR-200c-3p, hsa-miR-204-5p, hsa-miR-205-5p, hsa-miR-206, hsa-miR-21-5p, hsa-miR-210-3p, hsa-miR-215-5p, hsa-miR-218-5p, hsa-miR-22-3p, hsa-miR-23b-3p, hsa-miR-24-3p, hsa-miR-25-3p, hsa-miR-26b-5p, hsa-miR-27a-3p, hsa-miR-27b-3p, hsa-miR-302b-3p, hsa-miR-30a-5p,
hsa-miR-30c-5p, hsa-miR-320a-3p, hsa-miR-324-3p, hsa-miR-326, hsa-miR-331-3p, hsa-miR-335-5p, hsa-miR-33a-5p, hsa-miR-340-5p, hsa-miR-342-3p, hsa-miR-34a-5p, hsa-miR-34b-3p, hsa-miR-34c-5p, hsa-miR-372-3p, hsa-miR-375-3p, hsa-miR-378a-3p, hsa-miR-423-3p, hsa-miR-423-5p, hsa-miR-429, hsa-miR-449a, hsa-miR-455-3p, hsa-miR-484, hsa-miR-495-3p, hsa-miR-522-3p, hsa-miR-524-5p, hsa-miR-590-3p,
hsa-miR-615-3p, hsa-miR-769-5p, hsa-miR-9-3p, hsa-miR-9-5p, hsa-miR-93-5p, hsa-miR-96-5p, hsa-miR-98-5p
